# regulation of animal organ morphogenesis (GO:2000027)

Organism: Mus musculus
Source: miEAA, GO Annotations indirect mature

microRNAs (1):
mmu-miR-182-5p
